negative regulation of ERAD pathway
Dictyostelium discoideum, Gene Ontology annotations

Any process that stops, prevents or reduces the frequency, rate or extent of ERAD pathway.

Identifier: GO:1904293
Synonyms: down regulation of endoplasmic reticulum-associated degradation; down regulation of ERAD pathway; down-regulation of endoplasmic reticulum-associated degradation; down-regulation of ERAD pathway; downregulation of endoplasmic reticulum-associated degradation; downregulation of ERAD pathway
Parent terms: is a negative regulation of proteasomal protein catabolic process; is a negative regulation of response to endoplasmic reticulum stress; is a regulation of ERAD pathway
Regulates: negatively regulates ERAD pathway
Aspect: biological process
Evidence codes: IBA biological aspect of ancestor

Genes annotated directly (1):
- usp14 (peptidase C19 family protein): involved in, IBA
